GO0004675 transmembrane receptor protein serine threonine kinase activity
Mus musculus, miEAA, miRWalk GO mature

microRNAs (27):
- mmu-miR-503-5p
- mmu-miR-136-5p
- mmu-miR-340-5p
- mmu-miR-15a-5p
- mmu-miR-20a-5p
- mmu-miR-297a-5p
- mmu-miR-24-3p
- mmu-miR-93-5p
- mmu-miR-7b-5p
- mmu-miR-324-3p
- mmu-miR-370-3p
- mmu-miR-9-5p
- mmu-miR-26a-5p
- mmu-miR-29b-3p
- mmu-miR-145a-5p
- mmu-miR-106b-5p
- mmu-miR-17-5p
- mmu-miR-541-5p
- mmu-miR-301b-3p
- mmu-miR-425-5p
- mmu-miR-149-5p
- mmu-miR-455-3p
- mmu-miR-181a-5p
- mmu-miR-122-5p
- mmu-miR-210-3p
- mmu-let-7b-5p
- mmu-miR-19b-3p
